Kinase: NEK4 (NIMA related kinase 4)
Organism: Homo sapiens
Source: KEA3, HIPPIE library
Content: binding partners from HIPPIE

Interacting proteins (505):
CAP1, NBPF8, DHX15, H2AZ2, ERCC6, MYO6, RPL22, TUBA1B, DGKD, AGAP4, IGF2BP3, HELB, NID1, RPL7, SYNCRIP, RPS27A, RPS3A, PDGFRA, KLHL21, REG1A, PSMA4, DOCK5, DHX9, JPH1, ACTA1,
KPNB1, RGPD5, HNRNPF, RPS2, PRPF19, HRNR, SRPK1, CBR3, TUBA8, PLAUR, MCM3, ZYX, RPS23, HYAL4, USPL1, HERC2, MED14, OR7G1, ACTG2, ENAM, CADPS, RIOK1, YWHAB, CHRM3, HSP90AB1,
RBM10, SLC25A6, SF3B4, RBBP4, DDX21, RPL8, PCBP2, UPK1A, RPS21, NLRP14, RPL15, PDIA3, ASXL3, APOB, CHCHD4, H2AC20, ZNF665, TRAK2, PLOD3, SF3B3, AKAP8L, PRR12, ALDOC, CERT1, RPL12,
NOP56, ARHGEF5, MCM4, PRPF31, RBMXL1, TECTA, ABCB7, HNRNPA1, RPS16, ACTR1A, DNAAF2, FRAS1, SSBP1, LIMA1, RPL27, NOP2, CACNA1H, FOXD3, SLC1A4, MYL6, IGF2BP1, SNRPD1, PGM2, TTC28, TUBAL3,
KLHL18, ARHGEF3, ACTG1, THBS1, ZMYM4, IRS4, TEN1, TUBGCP5, HNRNPA3, HLA-B, GOLGA5, CTDSP2, MYL12A, CALU, KLHL1, CKLF, PSMA7, MYO7A, H2AC6, HNRNPM, TUBA3E, SKIC8, KHSRP, SETMAR, RPN1,
CACNB1, ACAN, HMGN1, RPS27, PML, YWHAZ, SSB, TRIM28, HP1BP3, RAB43, ZNF670, LAMP3, FGG, SETBP1, HNRNPA0, H2AJ, RPL10A, RPL5, HAT1, PKM, COX10, CAPZA1, ATP6AP2, TTC16, ACTB,
CD79A, FAM186B, MEOX1, SERBP1, CHLSN, ABCA13, HSPA2, CAD, SACK1C, PFKFB3, NONO, XRCC6, COL5A3, VPS18, CACNB2, TUBA4A, ELAVL1, SF3B2, DOK1, AP3B2, ISLR, MAGEA10, NAGA, H2AC7, IMMT,
BLTP1, OR4A16, SRSF1, ADGRB1, AGTPBP1, LRRC42, PCDHB11, EIF5A2, YBX2, SYNPO, OXSM, TUBB1, SF3A2, TBC1D12, INTS11, NPHP4, ELMOD2, BCLAF1, POTEE, SHANK1, SMG6, PCDHGB1, MAP4, PHC2, NRG1,
MAP3K7, DNAJA2, EIF2AK3, NEFH, HSD17B10, KCNH7, TTC21B, H2AZ1, PIWIL4, CLTC, SNRPD2, CIMIP2A, DYNC1LI2, KDM2B, RPL3, RBM4, HACE1, CRCP, TUBB4B, QSOX1, KIRREL1, APP, SMCHD1, BMP15, RPS14,
SYT15, PCBP1, RRP1B, TXNDC15, CAPN15, SLC25A4, CLNS1A, UEVLD, CAMSAP3, HSPA6, RPGRIP1L, SRSF2, MAPK8, NRCAM, PSMA2, SPMIP2, RPGR, NBPF11, NBPF1, RPL32, H2AC14, MATR3, ACTL6A, CCT4, TAF7L,
APC2, TNFAIP2, CCDC136, LRRK2, ATP2A3, HNRNPR, HNRNPUL1, ATP5PF, EEF2, SRP9, FEN1, NAP1L1, TUBA3C, BAG2, SLC39A10, EEF1A1, SCIN, PPP2CB, RPL24, DCAF7, ABCA12, RBL1, SPACA1, C4BPB, MTERF1,
TUBA1A, AGAP5, TOP1, ARHGAP6, HNRNPC, RPL10, CTNNA1, OMG, RPS12, AIFM1, STRAP, MAP1B, WDR75, SFPQ, PCDHGC5, RBKS, ALLC, RPL27A, CSMD3, BLM, HCFC1, SLC25A11, PARP1, ZNF462, FRMPD4,
NLRP1, RPSA, MYBBP1A, SNRNP200, LRP12, U2SURP, ADAMTS20, H2AX, SNRPE, PGAM5, ERLEC1, SH2D3C, RPL21, RPGRIP1, STK24, ANKRD28, H2AC21, RBM17, H2AC12, TTC33, SH3PXD2A, COL6A3, ABHD4, SKAP1, NSMAF,
PRP4K, OTUD4, SNRPD3, PABPC1P2, PPP1CC, CPA5, RPL11, ZNG1A, MRPL23, SF3B1, NBPF12, VIM, EMSY, TIMM50, CDC5L, NEB, SF3B5, ZFP14, IQCH, DST, UQCRC2, TMEM200C, TCP11L2, EIF2S3, MSRA,
ATP5F1B, RCOR3, DYRK3, RPL36A, RGPD8, RPL35A, P4HB, ITGB4, SLC22A5, BCL11B, ZNG1B, STARD9, PARPBP, PCDHA12, CDKN1A, OSMR, CPNE9, AHSG, SCGB2A2, TENT4B, C21orf58, SIDT1, RPL34, ATP5F1C, ANKFY1,
MARK1, TUBB2A, ZNF487, SRRM2, XPO1, CPSF1, ATG2B, AARS1, STUB1, WHRN, HEPN1, LRRC37B, CORO1C, RPS13, RPS20, KIAA1217, DUSP26, QPCT, BZW2, ABCA2, FAT4, TRAP1, RPS3, EBNA1BP2, PRKAB1,
CPSF6, TUFM, JUNB, NEK4, CELSR3, ALPK2, ACTN4, NBPF15, ACTBL2, RPL23A, LGALS3BP, YWHAG, XRN1, H2AC1, HNRNPL, RBM39, EFTUD2, HNRNPD, RPLP1, RPS24, EMD, RUVBL2, ST7, HSPA9, RPS4X,
TNFRSF19, DSG4, ILF3, PCNA, DSE, LPL, CMC2, TUBB2B, PRKDC, TRIO, PGD, PRDX1, ILF2, ENO1, IFT172, MYH9, MDC1, RPL35, POTEF, SLC25A3, LGSN, HSP90AA1, HNRNPA2B1, TUBB4A, SYNRG,
DDX17, CNGB3, CCDC88C, NUP98, GREB1L, PALB2, DDR2, SLC18A1, CHUK, BMAL1, IGSF1, SDF4, CPSF4, EPB41L5, ADAMTS6, LIPE, PPM1B, DDX50, AGAP7P, DCTN2, COPRS, FOXP2, TUBB3, CCDC88A, KIF15,
RPS5, UBE2E1, MFN1, ERLIN2, CCT5, E2F8, HECTD1, TMEM86A, RGPD3, DNAJB2, PSMA1, PAPOLA, AHCTF1, MMP1, SEPHS2, ITGB1, UGT8, CTTNBP2NL, ACTC1, IGF2, DDX43, SAT1, ATP5F1A, ATPAF2, BSCL2,
PSG6, SLC25A5, MCM5, PFKFB2, PSMD3
